Compound: GW410563A
Species: Homo sapiens
Database: Probes & Drugs

Targets (5):
- EGFR (epidermal growth factor receptor): inhibitor; biochemical pActivity 6.36
- KDR (kinase insert domain receptor): biochemical pActivity 9.22; cellular pActivity 7.4
- KIF5B (kinesin family member 5B): cellular pActivity 6.3
- RET (ret proto-oncogene): inhibitor; biochemical pActivity 6.49
- RIPK2 (receptor interacting serine/threonine kinase 2): inhibitor; biochemical pActivity 6.56
